# Mouse 323 L6 CT CTX

Organism: Mus musculus
Source: Enrichr library Allen Brain Atlas 10x scRNA 2021
Set type: marker genes of a cell type
Resource: https://portal.brain-map.org/

Up-regulated or higher (20):
- Dixdc1 (DIX domain containing 1)
- Fam110b (family with sequence similarity 110, member B)
- Ccdc12 (coiled-coil domain containing 12)
- Teddm2 (transmembrane epididymal family member 2)
- St6gal2 (beta galactoside alpha 2,6 sialyltransferase 2)
- Cblb (Cbl proto-oncogene b)
- Scg3 (secretogranin III)
- Rprm (reprimo, TP53 dependent G2 arrest mediator candidate)
- Nhsl2 (NHS like 2)
- Rps6kl1 (ribosomal protein S6 kinase-like 1)
- Smurf1 (SMAD specific E3 ubiquitin protein ligase 1)
- Gtf3c1 (general transcription factor III C 1)
- Lrrtm2 (leucine rich repeat transmembrane neuronal 2)
- Hs3st5 (heparan sulfate (glucosamine) 3-O-sulfotransferase 5)
- Prkar2b (protein kinase, cAMP dependent regulatory, type II beta)
- Nipal3 (NIPA-like domain containing 3)
- Prss35 (serine protease 35)
- Bcl2 (B cell leukemia/lymphoma 2)
- Tmem50a (transmembrane protein 50A)
- Glra2 (glycine receptor, alpha 2 subunit)

Down-regulated or lower (11):
Cacna2d3, Dpp6, Epha6, Kcnab1, Nebl, Slc2a13, Sntg1, Srgap3, Tafa5, Tmem178b, Unc5c
